Organism: Homo sapiens
Source: miEAA, GO Annotations indirect mature

microRNAs (362):
hsa-miR-6739-3p, hsa-miR-759, hsa-miR-6834-5p, hsa-miR-1236-3p, hsa-miR-24-3p, hsa-miR-7106-5p, hsa-miR-3978, hsa-miR-1323, hsa-miR-6874-5p, hsa-miR-31-3p, hsa-miR-342-5p, hsa-miR-4534, hsa-miR-27b-3p, hsa-miR-513a-5p, hsa-miR-6778-5p, hsa-miR-505-5p, hsa-miR-33a-5p, hsa-miR-412-3p, hsa-miR-4659a-3p, hsa-miR-6819-5p, hsa-miR-223-5p, hsa-miR-4425, hsa-miR-370-3p, hsa-miR-520h, hsa-miR-149-3p,
hsa-miR-4763-3p, hsa-miR-578, hsa-miR-25-3p, hsa-miR-7156-5p, hsa-miR-34a-3p, hsa-miR-200a-3p, hsa-miR-30a-5p, hsa-miR-6129, hsa-miR-4728-5p, hsa-miR-142-3p, hsa-miR-216a-3p, hsa-miR-6788-5p, hsa-miR-98-5p, hsa-miR-376c-5p, hsa-miR-875-5p, hsa-miR-6833-3p, hsa-miR-6780a-5p, hsa-miR-297, hsa-miR-544a, hsa-miR-4776-3p, hsa-miR-605-3p, hsa-miR-506-3p, hsa-miR-599, hsa-miR-376b-5p, hsa-miR-570-3p,
hsa-miR-155-5p, hsa-miR-3934-5p, hsa-miR-4651, hsa-miR-4646-3p, hsa-miR-7113-3p, hsa-miR-3122, hsa-miR-6867-3p, hsa-miR-7110-3p, hsa-miR-624-3p, hsa-miR-371a-5p, hsa-miR-891a-3p, hsa-miR-4632-5p, hsa-miR-6756-5p, hsa-miR-30c-2-3p, hsa-miR-5586-3p, hsa-miR-888-5p, hsa-miR-6874-3p, hsa-miR-5581-5p, hsa-miR-7152-5p, hsa-miR-6832-3p, hsa-miR-34c-5p, hsa-miR-623, hsa-miR-409-3p, hsa-miR-3154, hsa-miR-148a-3p,
hsa-miR-629-3p, hsa-miR-125a-3p, hsa-miR-8068, hsa-miR-1226-3p, hsa-miR-2276-5p, hsa-miR-513b-5p, hsa-miR-6513-5p, hsa-miR-92a-3p, hsa-miR-5680, hsa-miR-3162-5p, hsa-miR-6818-5p, hsa-miR-487a-5p, hsa-miR-143-3p, hsa-miR-4469, hsa-miR-574-5p, hsa-miR-208a-5p, hsa-miR-4307, hsa-miR-885-5p, hsa-miR-6873-3p, hsa-miR-6741-3p, hsa-miR-324-3p, hsa-miR-6779-5p, hsa-miR-5006-3p, hsa-miR-135a-5p, hsa-miR-153-5p,
hsa-miR-3161, hsa-miR-1273h-5p, hsa-miR-27b-5p, hsa-miR-1244, hsa-miR-132-3p, hsa-miR-186-5p, hsa-miR-2114-5p, hsa-miR-6127, hsa-miR-6792-3p, hsa-miR-6499-5p, hsa-miR-4713-5p, hsa-miR-4284, hsa-miR-642a-5p, hsa-miR-4691-5p, hsa-miR-125b-5p, hsa-miR-4510, hsa-miR-194-5p, hsa-miR-607, hsa-miR-4464, hsa-miR-541-5p, hsa-miR-6862-5p, hsa-miR-4273, hsa-miR-873-5p, hsa-miR-4755-5p, hsa-miR-6875-3p,
hsa-miR-421, hsa-miR-7845-5p, hsa-miR-548l, hsa-miR-377-5p, hsa-miR-4632-3p, hsa-miR-34b-5p, hsa-miR-29c-3p, hsa-miR-4533, hsa-miR-6879-5p, hsa-miR-4491, hsa-miR-4747-5p, hsa-miR-4772-3p, hsa-miR-3688-5p, hsa-miR-9-5p, hsa-miR-181a-5p, hsa-miR-5690, hsa-miR-590-3p, hsa-miR-204-5p, hsa-miR-4677-5p, hsa-miR-1266-3p, hsa-miR-5196-5p, hsa-miR-150-3p, hsa-miR-8062, hsa-miR-320a-3p, hsa-miR-296-3p,
hsa-miR-6817-3p, hsa-miR-200c-3p, hsa-miR-6812-5p, hsa-miR-4259, hsa-miR-5010-3p, hsa-miR-3927-3p, hsa-miR-2355-5p, hsa-miR-361-3p, hsa-miR-6785-5p, hsa-miR-4752, hsa-miR-6130, hsa-miR-192-5p, hsa-miR-4433b-5p, hsa-miR-208b-5p, hsa-miR-4685-3p, hsa-miR-1470, hsa-miR-4664-5p, hsa-miR-4511, hsa-miR-1908-5p, hsa-miR-122b-5p, hsa-miR-4290, hsa-miR-3973, hsa-miR-4474-3p, hsa-miR-6720-3p, hsa-miR-302f,
hsa-miR-21-5p, hsa-miR-3680-3p, hsa-miR-6768-5p, hsa-miR-3159, hsa-miR-22-5p, hsa-miR-145-5p, hsa-miR-1229-3p, hsa-miR-219a-1-3p, hsa-miR-6081, hsa-miR-6089, hsa-miR-663a, hsa-miR-129-5p, hsa-miR-6849-3p, hsa-miR-3688-3p, hsa-miR-23a-3p, hsa-miR-7843-5p, hsa-miR-3148, hsa-miR-3913-5p, hsa-miR-6747-5p, hsa-miR-4677-3p, hsa-miR-2116-5p, hsa-miR-10a-5p, hsa-miR-532-3p, hsa-miR-1203, hsa-miR-7849-3p,
hsa-miR-1252-5p, hsa-miR-8485, hsa-miR-6858-3p, hsa-miR-200c-5p, hsa-miR-3178, hsa-miR-215-5p, hsa-miR-6809-3p, hsa-miR-128-3p, hsa-miR-3972, hsa-miR-6748-5p, hsa-miR-6836-5p, hsa-miR-4436b-3p, hsa-miR-4253, hsa-miR-3144-3p, hsa-miR-26b-5p, hsa-miR-1207-5p, hsa-miR-6737-5p, hsa-miR-34a-5p, hsa-miR-210-3p, hsa-miR-2113, hsa-miR-512-5p, hsa-miR-520g-3p, hsa-miR-124-5p, hsa-miR-199a-5p, hsa-miR-338-3p,
hsa-miR-3074-5p, hsa-miR-506-5p, hsa-miR-6769b-3p, hsa-miR-4455, hsa-miR-4708-3p, hsa-miR-6133, hsa-miR-1202, hsa-miR-124-3p, hsa-miR-6799-5p, hsa-miR-7977, hsa-miR-4433a-5p, hsa-miR-214-3p, hsa-miR-487b-5p, hsa-miR-4667-3p, hsa-miR-5588-3p, hsa-miR-6787-5p, hsa-miR-4635, hsa-miR-7111-3p, hsa-miR-1915-5p, hsa-miR-30c-1-3p, hsa-miR-27a-3p, hsa-miR-3691-5p, hsa-miR-6875-5p, hsa-miR-7108-5p, hsa-miR-8082,
hsa-miR-3689a-3p, hsa-miR-6734-5p, hsa-miR-194-3p, hsa-miR-3134, hsa-miR-4722-5p, hsa-miR-6781-5p, hsa-miR-9-3p, hsa-miR-8085, hsa-miR-615-3p, hsa-miR-218-5p, hsa-miR-216b-3p, hsa-miR-383-3p, hsa-miR-335-5p, hsa-miR-4512, hsa-miR-101-3p, hsa-miR-603, hsa-miR-4657, hsa-miR-764, hsa-miR-147a, hsa-miR-7-1-3p, hsa-miR-203a-3p, hsa-miR-34c-3p, hsa-miR-4767, hsa-miR-548m, hsa-miR-3183,
hsa-miR-4297, hsa-miR-224-5p, hsa-miR-221-3p, hsa-miR-3689b-3p, hsa-miR-6883-5p, hsa-miR-567, hsa-miR-375-3p, hsa-miR-4765, hsa-miR-331-3p, hsa-miR-193b-3p, hsa-miR-148b-3p, hsa-miR-6892-3p, hsa-miR-1-3p, hsa-miR-1304-3p, hsa-miR-4758-3p, hsa-miR-5571-5p, hsa-miR-200a-5p, hsa-miR-3916, hsa-miR-20b-3p, hsa-miR-4679, hsa-miR-6766-5p, hsa-miR-4723-3p, hsa-miR-148b-5p, hsa-miR-6831-5p, hsa-miR-148a-5p,
hsa-miR-4768-5p, hsa-miR-6785-3p, hsa-miR-3194-5p, hsa-miR-6731-5p, hsa-miR-4691-3p, hsa-miR-8056, hsa-miR-3714, hsa-miR-5584-5p, hsa-miR-4795-3p, hsa-miR-6742-5p, hsa-miR-4796-3p, hsa-miR-887-5p, hsa-miR-450a-1-3p, hsa-miR-6086, hsa-miR-526b-5p, hsa-miR-510-5p, hsa-miR-1233-5p, hsa-miR-4255, hsa-miR-4719, hsa-miR-3126-5p, hsa-miR-4287, hsa-miR-6845-3p, hsa-miR-6515-3p, hsa-miR-211-5p, hsa-miR-548c-3p,
hsa-miR-106a-5p, hsa-miR-587, hsa-miR-3689c, hsa-miR-135b-5p, hsa-miR-92a-2-5p, hsa-miR-183-3p, hsa-miR-30b-3p, hsa-miR-511-3p, hsa-miR-1237-3p, hsa-miR-6132, hsa-miR-411-5p, hsa-miR-6878-5p, hsa-miR-33b-5p, hsa-miR-651-3p, hsa-miR-4659b-3p, hsa-miR-2276-3p, hsa-miR-30c-5p, hsa-let-7e-5p, hsa-miR-4761-5p, hsa-miR-3648, hsa-miR-367-5p, hsa-miR-1226-5p, hsa-miR-3185, hsa-miR-6735-5p, hsa-miR-6721-5p,
hsa-miR-3918, hsa-miR-769-3p, hsa-miR-3162-3p, hsa-miR-608, hsa-miR-6749-3p, hsa-miR-3681-3p, hsa-miR-106b-5p, hsa-miR-3667-3p, hsa-miR-6867-5p, hsa-miR-744-5p, hsa-miR-6124, hsa-miR-138-5p

microRNA set: catenin complex (GO:0016342)
